Organism: Homo sapiens
Source: ChEA3 tissue library, fibroblast
Content: genes co-expressed with the factor in samples of this tissue

Co-expressed genes (300):
DDX17, RPRD1A, FEM1B, PANK3, YOD1, SLAIN1, MATR3, DDX6, NUP133, RLIM, NUFIP2, DIS3, PRDM13, HNRNPU, DENND11, CDC25A, MED13, FAM199X, TRA2B, ZNF711, U2SURP, DIPK1B, NUP205, E2F6P4, RBM12B,
BRD2, MIB1, NSD1, CDC7, RBM12, CREBZF, RBM15, SFPQ, GPR27, TOMM20, RADX, CDX2, AMOT, XPO1, RMND5A, EN2, CRKL, BCOR, AFDN, CKMT1B, BARHL2, HS6ST2, HNRNPC, POU4F1, NKX2-4,
RP5-862P8.2, HAUS6, RNF138, RANBP2, LRBA, ARL5B, BEX2, SMG1, RPS2, CD207, PARP1, RP6-24A23.6, UBA2, IRS4, YTHDC1, PDX1, HEY1, ZDBF2, CA2, RBM11, SPINK2, CLASP2, DHX9, HOXD13, RHOXF1P3,
GOLGA2P7, HMX1, CA8, BTAF1, MIER3, PPP4R2, EPB41, SCAF8, CELF1, NUP62CL, PPM1E, NUCKS1, AGTPBP1, CKMT1A, SMARCA5, HOOK1, CDS1, RSRC2, PHF3, HPCAL4, CHD8, LRATD2, DYRK1A, SF3B1, HAPLN2,
HNRNPK, ZKSCAN8, RBM27, PUM1, PPP1CC, PRP4K, RPS4X, ZNF776, CAND1, ZNF768, ZBTB37, PROK2, RLF, LBX1, NUP153, WDR33, ESX1, SERBP1, SMIM45, ZBBX, TOP2B, HOMER1, DICER1, UBR5, SP3,
ADAM22, ATP8A1, CCDC117, CTDSPL2, GRK3, TFAM, USP9X, AEN, SHISA8, HAPSTR1, NKX2-5, BIRC6, RPL4, BLOC1S6, CLEC4F, BRWD1, KPNA5, CERS6, ALMS1, KLHL23, CEBPG, PRKDC, GTPBP1, FAM169A, TAF4B,
SNX10, TCF20, TAOK1, CHML, HOXB9, ZCCHC12, SEPTIN3, GSTM3P1, DHFR, TPR, AMD1, GBX1, KIF1B, NRAS, RPL39, CCSAP, MRPS30, XPR1, SMCHD1, SF3B3, SP4, ANP32A, FBXW11, SRSF5, RBM39,
DUSP15, CDKN1B, NEDD4, ATF4, ZBTB33, SPDYC, PNMA8A, EXO1, GRIP1, ANAPC1, MBTD1, TLK2, RC3H2, FOXC1, TUBBP5, PABPC4L, NAP1L2, CTNNB1, DCP2, SRSF1, DDX18, ADNP2, RP11-382A20.3, PHF6, LBR,
KIAA1328, USP1, PPP4R3A, STRN, HIC2, TMEM45A, DOCK3, MYSM1, MIPOL1, NUDT21, ZBTB10, KDM1A, KLHL15, TNPO1, KCNJ4, KDM5B, AVL9, NOPCHAP1, TBC1D4, RAC3, TICRR, ZNF207, HLTF, ENHO, ZNF678,
FAM241A, GPBP1, APPL1, SMG1P3, ATXN7L3B, XRCC5, HEATR1, WDFY3, CKAP5, SMG1P1, CNOT1, SETDB1, ICE1, ABI2, MORC4, HECTD1, EEF2, NUP155, RBM26, HNRNPA1, ATF7IP, MYO3A, DADB-110M10.7, XXBAC-BPG32J3.19, GPC3,
PPM1L, RALGAPA1, SUPT16H, ST13, OPA1, WAPL, TBC1D8B, TMEM65, TMED8, CEP85L, ARHGAP5, USP24, RPAP2, DDX3X, CLN5, CHD6, MEX3C, STOX1, NLK, NEMP1, RIF1, EMX1, PAXBP1, RIMS4, NRARP,
RHOXF1P1, AZIN1, FRK, DHX15, ZNF445, EWSR1, POGK, TMEM170B, SET, STK26, CPVL, KIF1A, FOXN4, ANKRD17, SMARCC1, DCAF16, TASOR2, ZBTB39, NRSN1, RRP1B, KMT2A, EIF4B, WDR3, ZNF322, RABEP1

Transcription factor: ZNF24 (zinc finger protein 24)
